Hepatic stellate cells, Liver
Mus musculus, singleCellBase

Papers: Landscape of Intercellular Crosstalk in Healthy and NASH Liver Revealed by Single-Cell Secretome Gene Analysis | Single-Cell Transcriptomics Uncovers Zonation of Function in the Mesenchyme during Liver Fibrosis | Intestinal IL-17R Signaling Constrains IL-18-Driven Liver Inflammation by the Regulation of Microbiome-Derived Products | Transcriptional Dynamics of Hepatic Sinusoid-Associated Cells After Liver Injury | Osteoprotegerin is More than a Possible Serum Marker in Liver Fibrosis: A Study into its Function in Human and Murine Liver
Tissue: Liver

Markers, PMID 31398325 (1):
- Dcn (decorin)

Markers, PMID 31722201 (1):
- NA

Markers, PMID 31722201 (1):
NA

Markers, PMID 31722201 (28):
Ackr4, Lum, Lrrn3, Vcam1, Ano1, Sox4, Fcna, Rspo3, Spon2, Apoc1, Loxl1, Slc43a3, Bmyc, Sectm1a, Adm, Htra3, Gm13889, Lpar1, Robo2, Adamtsl2, Adamts5, Inmt, Qpct, Gja1, Gem,
Podn, Sprn, Tsc22d1

Markers, PMID 31722201 (42):
- Il34 (interleukin 34)
- Gns (glucosamine (N-acetyl)-6-sulfatase)
- Sparc (secreted acidic cysteine rich glycoprotein)
- Tnfrsf11b (tumor necrosis factor receptor superfamily, member 11b (osteoprotegerin))
- Disp2 (dispatched RND transporter family member 2)
- Crip1 (cysteine-rich protein 1)
- Col14a1 (collagen, type XIV, alpha 1)
- Cyp4b1 (cytochrome P450, family 4, subfamily b, polypeptide 1)
- Hsd11b1 (hydroxysteroid 11-beta dehydrogenase 1)
- Lama1 (laminin, alpha 1)
- Rgs4 (regulator of G-protein signaling 4)
- gfbp3
- Itgb3 (integrin beta 3)
- Gcgr (glucagon receptor)
- Tagln (transgelin)
- Tbx2 (T-box 2)
- Pdgfrb (platelet derived growth factor receptor, beta polypeptide)
- Ckb (creatine kinase, brain)
- Klhl23 (kelch-like 23)
- Tpm2 (tropomyosin 2, beta)
- Bcr (BCR activator of RhoGEF and GTPase)
- Heyl (hairy/enhancer-of-split related with YRPW motif-like)
- Susd2 (sushi domain containing 2)
- Rasl11a (RAS-like, family 11, member A)
- Mest (mesoderm specific transcript)
- Fhl2 (four and a half LIM domains 2)
- Tmem178 (transmembrane protein 178)
- Gpc6 (glypican 6)
- Prss23 (serine protease 23)
- Hilpda (hypoxia inducible lipid droplet associated)
- Myl9 (myosin, light polypeptide 9, regulatory)
- Coxfa4l2 (cytochrome c oxidase associated subunit FA4L2)
- Lratd1 (LRAT domain containing 1)
- Ccl2 (C-C motif chemokine ligand 2)
- Gja4 (gap junction protein, alpha 4)
- Alpl (alkaline phosphatase, liver/bone/kidney)
- M
- Clca3a1 (chloride channel accessory 3A1)
- Ttyh1 (tweety family member 1)
- Rem1 (rad and gem related GTP binding protein 1)
- Clec4g (C-type lectin domain family 4, member g)
- Serpina3g (serine (or cysteine) peptidase inhibitor, clade A, member 3G)

Markers, PMID 31747600 (7):
Acta1, Col11a2, Col13a1, Col1a1, Rbp1, Sparc, Tagln

Markers, PMID 32145072 (15):
- Reln (reelin)
- Mmp2 (matrix metallopeptidase 2)
- Rbp1 (retinol binding protein 1, cellular)
- Ifitm1 (interferon induced transmembrane protein 1)
- Lrat (lecithin-retinol acyltransferase (phosphatidylcholine-retinol-O-acyltransferase))
- Col1a2 (collagen, type I, alpha 2)
- Rgs5 (regulator of G-protein signaling 5)
- Lum (lumican)
- Colec11 (collectin sub-family member 11)
- Hand2 (heart and neural crest derivatives expressed 2)
- Sod3 (superoxide dismutase 3, extracellular)
- Col1a1 (collagen, type I, alpha 1)
- Dcn (decorin)
- Cxcl12 (C-X-C motif chemokine ligand 12)
- Col3a1 (collagen, type III, alpha 1)

Markers, PMID 32455750 (1):
- Lrat (lecithin-retinol acyltransferase (phosphatidylcholine-retinol-O-acyltransferase))

Markers, PMID 32513687 (1):
Dcn

Markers, PMID 33106666 (2):
Acta2, Col1a1
